Organism: Homo sapiens
Source: Harmonizome dataset GO Cellular Component Annotations 2023
Set type: cellular component
Association: gene-cellular component associations from curated gene annotations
Measurement: association by literature curation

Genes (25):
- ADCY8 (adenylate cyclase 8)
- AKAP5 (A-kinase anchoring protein 5)
- ATP2B3 (ATPase plasma membrane Ca2+ transporting 3)
- BSN (bassoon presynaptic cytomatrix protein)
- DLG4 (discs large MAGUK scaffold protein 4)
- ELFN1 (extracellular leucine rich repeat and fibronectin type III domain containing 1)
- FGFR2 (fibroblast growth factor receptor 2)
- GRIA2 (glutamate ionotropic receptor AMPA type subunit 2)
- GRIN1 (glutamate ionotropic receptor NMDA type subunit 1)
- ITGA3 (integrin subunit alpha 3)
- NETO1 (neuropilin and tolloid like 1)
- NLGN1 (neuroligin 1)
- NLGN3 (neuroligin 3)
- NLGN4X (neuroligin 4 X-linked)
- NLGN4Y (neuroligin 4 Y-linked)
- PALLD (palladin, cytoskeletal associated protein)
- SHANK1 (SH3 and multiple ankyrin repeat domains 1)
- SHISA6 (shisa family member 6)
- SHISA7 (shisa family member 7)
- SLC17A6 (solute carrier family 17 member 6)
- SLC17A7 (solute carrier family 17 member 7)
- SLC17A8 (solute carrier family 17 member 8)
- SRPX2 (sushi repeat containing protein X-linked 2)
- SYNDIG1 (synapse differentiation inducing 1)
- SYT11 (synaptotagmin 11)

Gene list: excitatory synapse
A synapse in which an action potential in the presynaptic cell increases the probability of an action potential occurring in the postsynaptic cell. (Gene Ontology, GO_0060076)
Link: http://amigo.geneontology.org/amigo/term/GO:0060076
